SSR2
Homo sapiens, miEAA, NPInter precursor

microRNAs (4):
hsa-mir-137, hsa-mir-196a-2, hsa-mir-216b, hsa-mir-24-1
